Organism: Danio rerio
Source: FishEnrichr library GO Biological Process GeneRIF
Set type: genes linked to the term through PubMed papers that mention both

Genes (11):
- 192346
- appa (amyloid beta precursor protein a)
- appb (amyloid beta precursor protein b)
- flt1 (fms related receptor tyrosine kinase 1)
- foxj1a (forkhead box J1a)
- ncstn (nicastrin)
- notch1a (notch receptor 1a)
- psen1 (presenilin 1)
- psen2 (presenilin 2)
- rer1 (retention in endoplasmic reticulum sorting receptor 1)
- vegfaa (vascular endothelial growth factor Aa)

Gene list: regulation of amyloid precursor protein biosynthetic process (GO:0042984)
